# TJP1

Organism: Homo sapiens
Source: miEAA, NPInter mature

microRNAs (155):
hsa-miR-1251-5p hsa-miR-222-3p hsa-miR-18b-3p hsa-miR-548m hsa-miR-548g-3p hsa-miR-3182 hsa-miR-433-3p hsa-miR-3149 hsa-miR-520d-3p hsa-miR-2276-3p hsa-miR-512-3p hsa-miR-499a-3p hsa-miR-374a-3p hsa-miR-3171 hsa-miR-17-3p hsa-miR-548c-3p hsa-miR-1283 hsa-miR-140-3p hsa-miR-495-3p hsa-miR-569 hsa-miR-545-3p hsa-miR-30a-3p hsa-miR-561-3p hsa-miR-455-3p hsa-miR-199b-3p
hsa-miR-3140-3p hsa-miR-519d-3p hsa-miR-20a-3p hsa-miR-573 hsa-miR-655-3p hsa-miR-890 hsa-miR-1305 hsa-miR-202-3p hsa-miR-381-3p hsa-miR-106b-3p hsa-miR-373-3p hsa-miR-219a-1-3p hsa-miR-591 hsa-miR-323b-3p hsa-miR-20b-3p hsa-miR-628-3p hsa-miR-493-3p hsa-miR-520h hsa-miR-103a-2-5p hsa-miR-218-1-3p hsa-miR-323a-3p hsa-miR-522-3p hsa-miR-135b-3p hsa-miR-4302 hsa-miR-3146
hsa-miR-30b-3p hsa-miR-31-3p hsa-miR-2355-5p hsa-miR-4282 hsa-miR-219a-2-3p hsa-miR-324-3p hsa-miR-195-3p hsa-miR-548p hsa-miR-224-3p hsa-miR-30e-3p hsa-miR-376a-5p hsa-miR-361-3p hsa-miR-548i hsa-miR-153-3p hsa-miR-200c-3p hsa-miR-4274 hsa-miR-30d-3p hsa-miR-187-3p hsa-miR-551b-3p hsa-miR-501-3p hsa-miR-3133 hsa-miR-616-3p hsa-miR-32-3p hsa-miR-4253 hsa-miR-675-3p
hsa-miR-526b-3p hsa-miR-193a-3p hsa-miR-1228-3p hsa-miR-429 hsa-miR-335-3p hsa-miR-3163 hsa-miR-223-3p hsa-miR-497-3p hsa-miR-101-3p hsa-miR-431-3p hsa-miR-450b-3p hsa-miR-2909 hsa-miR-589-3p hsa-miR-553 hsa-miR-615-3p hsa-miR-369-3p hsa-miR-412-3p hsa-miR-507 hsa-miR-218-2-3p hsa-miR-330-3p hsa-miR-191-3p hsa-miR-7-2-3p hsa-miR-583 hsa-miR-605-5p hsa-miR-607
hsa-miR-144-3p hsa-miR-186-3p hsa-miR-1227-3p hsa-miR-142-3p hsa-miR-93-3p hsa-miR-106a-3p hsa-miR-199a-3p hsa-miR-424-3p hsa-miR-3162-5p hsa-miR-524-3p hsa-miR-802 hsa-miR-936 hsa-miR-107 hsa-miR-568 hsa-miR-103b hsa-miR-892b hsa-miR-374b-3p hsa-miR-559 hsa-miR-4264 hsa-miR-548a-5p hsa-miR-197-3p hsa-miR-1206 hsa-miR-618 hsa-miR-331-3p hsa-miR-1178-3p
hsa-miR-200b-3p hsa-miR-2053 hsa-miR-486-3p hsa-miR-502-3p hsa-miR-633 hsa-miR-934 hsa-miR-7-1-3p hsa-miR-30c-1-3p hsa-miR-1183 hsa-miR-3129-5p hsa-miR-1262 hsa-miR-520g-3p hsa-miR-340-3p hsa-miR-582-3p hsa-miR-3164 hsa-miR-548x-3p hsa-miR-300 hsa-miR-370-3p hsa-miR-767-3p hsa-miR-557 hsa-miR-578 hsa-miR-4310 hsa-miR-548t-5p hsa-miR-34b-3p hsa-miR-548n
hsa-miR-548b-3p hsa-miR-1296-5p hsa-miR-16-2-3p hsa-miR-105-3p hsa-miR-509-3p
